RLF (RLF zinc finger)
Homo sapiens, ChEA3 tissue library, lymphatic

Content: genes co-expressed with the factor in samples of this tissue

Co-expressed genes (300):
USP37, PHF3, PAPOLG, HIVEP2, ATXN7, SETD2, RSBN1, MED13, NIPBL, KMT2A, CCNT1, BRD10, GNA13, NDE1, JARID2, KMT2E, XRN1, TET2, ZBTB21, PIAS1, NPAT, ELF1, PRDM2, SESN3, CNOT1,
CNST, RNMT, NIPAL3, MTRNR2L11, SLC2A3, ARID5B, TP53BP2, CD44, OTUD4, RP11-712B9.6, PRRC2C, RFX7, REL, KAT6A, CHD2, SPEN, AC004824.1, AC004824.2, EMSY, ZNF430, KDM3A, ZNF292, MTRNR2L10, ZNF451, USP24,
DYRK1A, AC131263.1, MTRNR2L8, ZNF654, CCR7, MTRNR2L6, NFKB1, RP11-62J1.3, ZDBF2, AP000936.1, USF3, BACH1, CTDSPL2, BLTP3B, KIF2A, ZNF141, DDX6, TENT4B, BIRC3, MIMS1, SIPA1L1, NUP153, AC010733.5, RP11-603J24.9, NSD3,
FOXP1, THAP2, CEP135, EP300, NECTIN4-AS1, SHC4, PIK3C3, CTD-2017C7.3, SLC7A6OS, RPL21P123, RNF111, KDM7A, ZNF571, OLA1P3, SENP1, SCAF4, MYSM1, PHACTR2P1, RP5-1000K24.2, FRYL, KLHL24, RP11-1113L8.6, GATAD2B, HIVEP1, TNFAIP6,
RUBCN, C12orf42, ASH1L, ETV3, RNF38, CDC73, PRDM4, TCP11L1, SERPINB9, CTD-2370N5.3, GID4, MTRNR2L7, TCP11L2, DNAJB7, CD55, CCSER2, DNAJC19P5, CTA-276O3.4, CEP120, CEP350, CCNI, KMT2C, HEATR6, USP36, RP11-455G16.1,
SMAD3, ZNF518B, SLC38A1, SGTB, LRRC8C, TTC21B, CDC42SE2, AC005086.2, ZNF721, RP11-176H8.1, CCDC66, TUT4, ZNF284, P2RY10, NCOA1, SCAPER, QRSL1P3, MXD1, SDE2, HUS1, CTC-454I21.3, RP11-201O14.2, ZNF92, PHLPP2, IL1B,
WHAMM, STC1, JMJD1C, RP11-386I23.1, TRAF6, IGKV3D-7, FBXL20, ZEB1, ZDHHC2, USP34, SFMBT1, TMEM39A, EBLN2, MTRNR2L5, NEK4, BACH2, TMEM131L, ZNF175, KDM6B, PKNOX1, BAZ1A, ZBTB25, PCM1, NFAT5, ADAM17,
FEM1C, CFL1P1, CCDC174, PATL1, ZBTB11, OPRM1, CEP95, ARRDC3, MTRNR2L2, PPTC7, PHC3, HELB, AKR1B10P2, UBR1, TRAT1, AC007347.1, AL365202.1, CDK12, TAB2, MED23, BRAF, RO60, EZR, ZNF236, GPR183,
JMY, RP11-274B21.1, ZFX, ZNF227, CEP192, AFTPH, TBCK, RBM27, IGLJ3, OR7A5, DPP8, PLEKHA1, KAT6B, AMD1P4, FGF9, IGKV1-6, ALMS1, SP1, USP47, RGS17P1, UBE3D, MED17, SBNO1, RC3H1, ZBTB6,
PDE4B, VEZF1, WNK1, ZCCHC2, MTRR, ATP6V0A2, ZNF562, RAB2B, RP11-393I2.2, ZNF681, INTS6, HSPA13, SEC24A, AC073657.1, ZNF165, AKAP11, RP3-453I5.2, AKAP9, ZNF506, NR4A2, RP11-30L15.4, BRAP, IGKV3-20, SLC9A6, TLK1,
PTBP3, ARID2, ELK4, PABPC1P1, IQCF3, CRLF3, RP11-253I19.4, CYB5R4, TUBD1, AL691477.1, ZNF184, PDZD8, SIN3A, NPAP1, DDX18, TNIP3, PRDM14, ATP5MFP6, TMPPE, WDR47, EREG, GPBP1L1, PCF11, SERTAD2, COX7CP1,
RAB21, AC107081.1, MXI1, SART3, KANSL2, MKRN2, GALR1, ALG11, AL645728.1, CLLU1, UGT8, PCGF5, BICRAL, REDIC1, AKR1B15, ZNF24, CLIP1, MGAT4EP, FARP2, LY9, HOOK3, TAF3, UTY, REV1, SLAIN2
